Relations of Homo sapiens MTNAP1 in curated interaction databases, through Pathway Commons

MTNAP1 interacts with AARS2 (BioGRID) [PMID 32877691, 34079125]; ABCB7 (BioGRID) [PMID 32877691]; ACAD9 (BioGRID) [PMID 32877691]; ACAT1 (BioGRID) [PMID 32877691]; ACBD3 (BioGRID) [PMID 32877691]; ACOT1 (BioGRID) [PMID 32877691]; ACOT2 (BioGRID) [PMID 32877691]; AFG3L2 (BioGRID) [PMID 32877691]; AIFM1 (BioGRID) [PMID 34079125]; AK4 (BioGRID) [PMID 32877691]; AKAP1 (BioGRID) [PMID 34079125]; APBA3 (IntAct/BioGRID) [PMID 28514442]; ATAD3A (BioGRID) [PMID 32877691]; ATAD3B (BioGRID) [PMID 32877691]; ATP5F1D (IntAct/BioGRID) [PMID 28514442]; ATP5PB (BioGRID) [PMID 32877691]; ATP5PD (BioGRID) [PMID 32877691]; ATP5PF (BioGRID) [PMID 32877691]; AUH (BioGRID) [PMID 32877691]; AURKAIP1 (IntAct/BioGRID) [PMID 29568061]; C1QBP (BioGRID) [PMID 32877691]; C8orf82 (BioGRID) [PMID 32877691]; CAPZB (BioGRID) [PMID 35271311]; CARS2 (BioGRID) [PMID 32877691]; CCDC90B (BioGRID) [PMID 32877691].
MTNAP1 interacts with CD44 (IntAct/BioGRID) [PMID 28514442, 33961781]; CD79B (IntAct/BioGRID) [PMID 28514442, 33961781]; CHCHD1 (BioGRID) [PMID 32877691]; CLCC1 (BioGRID) [PMID 32877691]; CLPP (BioGRID) [PMID 32628020]; CLPX (BioGRID) [PMID 32877691]; COX4I1 (BioGRID) [PMID 34079125]; COX5A (BioGRID) [PMID 32877691]; COX8A (BioGRID) [PMID 34079125]; CRYZ (BioGRID) [PMID 32877691]; CS (BioGRID) [PMID 32877691, 34079125]; DAP3 (BioGRID) [PMID 32877691]; DBT (BioGRID) [PMID 32877691]; DLAT (BioGRID) [PMID 32877691]; DLST (BioGRID) [PMID 32877691]; DNAJA2 (BioGRID) [PMID 33961781]; DNAJC15 (BioGRID) [PMID 33957083]; DNAJC19 (BioGRID) [PMID 33957083]; ECHS1 (BioGRID) [PMID 32877691]; ECSIT (BioGRID) [PMID 32877691]; ETFA (BioGRID) [PMID 32877691]; ETFB (BioGRID) [PMID 32877691]; EXD2 (BioGRID) [PMID 32877691]; FAF2 (BioGRID) [PMID 32877691]; FAM131B (IntAct/BioGRID) [PMID 28514442, 33961781].
MTNAP1 interacts with FARP1 (BioGRID) [PMID 35271311]; FASTKD2 (BioGRID) [PMID 32877691]; FASTKD3 (BioGRID) [PMID 32877691]; FASTKD5 (BioGRID) [PMID 32877691]; FHIP2B (IntAct) [PMID 34882091]; FKBP8 (BioGRID) [PMID 32877691]; FLNA (IntAct) [PMID 32814053]; GATD3 (BioGRID) [PMID 32877691]; GCDH (BioGRID) [PMID 32877691]; GFM1 (BioGRID) [PMID 32877691]; GFM2 (BioGRID) [PMID 32877691]; GLMP (IntAct/BioGRID) [PMID 28514442]; GLS (BioGRID) [PMID 32877691]; GLUD1 (BioGRID) [PMID 32877691]; GOLGA3 (BioGRID) [PMID 32877691]; GOLGA5 (BioGRID) [PMID 32877691]; GOLGB1 (BioGRID) [PMID 32877691]; GOPC (BioGRID) [PMID 32877691]; GPR37 (BioGRID) [PMID 33961781]; GRSF1 (BioGRID) [PMID 29395067, 32877691]; H2BC21 (BioGRID) [PMID 35271311]; H4C1 (BioGRID) [PMID 30804502]; H4C11 (BioGRID) [PMID 30804502]; H4C12 (BioGRID) [PMID 30804502]; H4C13 (BioGRID) [PMID 30804502].
MTNAP1 interacts with H4C14 (BioGRID) [PMID 30804502]; H4C15 (BioGRID) [PMID 30804502]; H4C16 (BioGRID) [PMID 30804502]; H4C2 (BioGRID) [PMID 30804502]; H4C3 (BioGRID) [PMID 30804502]; H4C4 (BioGRID) [PMID 30804502]; H4C5 (BioGRID) [PMID 30804502]; H4C6 (BioGRID) [PMID 30804502]; H4C8 (BioGRID) [PMID 30804502]; H4C9 (BioGRID) [PMID 30804502]; HADHA (BioGRID) [PMID 32877691, 33961781]; HADHB (IntAct/BioGRID) [PMID 28514442, 32877691, 33961781]; HINT2 (BioGRID) [PMID 32877691]; HLA-DPA1 (IntAct/BioGRID) [PMID 26186194, 28514442, 33961781]; HNRNPAB (BioGRID) [PMID 32877691]; HNRNPDL (BioGRID) [PMID 32877691]; HSCB (BioGRID) [PMID 33957083]; HSD17B10 (BioGRID) [PMID 32877691]; HSPA1A (BioGRID) [PMID 35271311]; HSPA1B (BioGRID) [PMID 35271311]; HSPA7 (BioGRID) [PMID 35271311]; HSPA9 (BioGRID) [PMID 33957083]; HSPD1 (IntAct/BioGRID) [PMID 29568061]; IARS2 (BioGRID) [PMID 32877691]; IL13RA2 (IntAct/BioGRID) [PMID 28514442, 33961781].
MTNAP1 interacts with IL7R (BioGRID) [PMID 33961781]; IMMP2L (IntAct/BioGRID) [PMID 31617661]; IMMT (BioGRID) [PMID 32877691]; KCNA5 (IntAct/BioGRID) [PMID 28514442, 33961781]; KGD4 (BioGRID) [PMID 32877691]; LETM1 (BioGRID) [PMID 32877691]; LONP1 (BioGRID) [PMID 32877691]; LRP1 (IntAct/BioGRID) [PMID 28514442, 33961781]; LRPPRC (BioGRID) [PMID 32877691]; LRRC25 (BioGRID) [PMID 33961781]; LY6G5B (BioGRID) [PMID 33961781]; MAGEA8 (BioGRID) [PMID 33961781]; MALSU1 (BioGRID) [PMID 33961781]; MCU (BioGRID) [PMID 32877691]; MCUB (BioGRID) [PMID 32877691]; MDH2 (BioGRID) [PMID 32877691]; METTL15 (BioGRID) [PMID 32877691]; METTL17 (BioGRID) [PMID 32877691]; MGST3 (IntAct) [PMID 29568061]; MMAB (BioGRID) [PMID 32877691]; MRM1 (BioGRID) [PMID 29568061]; MRPL1 (BioGRID) [PMID 32877691]; MRPL11 (BioGRID) [PMID 32877691]; MRPL12 (BioGRID) [PMID 32877691]; MRPL13 (BioGRID) [PMID 32877691].
MTNAP1 interacts with MRPL15 (BioGRID) [PMID 32877691]; MRPL2 (BioGRID) [PMID 32877691]; MRPL20 (BioGRID) [PMID 32877691]; MRPL21 (BioGRID) [PMID 32877691]; MRPL23 (BioGRID) [PMID 32877691]; MRPL24 (BioGRID) [PMID 32877691]; MRPL27 (BioGRID) [PMID 32877691]; MRPL28 (BioGRID) [PMID 32877691]; MRPL3 (BioGRID) [PMID 32877691]; MRPL37 (BioGRID) [PMID 32877691]; MRPL38 (BioGRID) [PMID 32877691]; MRPL4 (BioGRID) [PMID 32877691]; MRPL41 (BioGRID) [PMID 32877691]; MRPL43 (BioGRID) [PMID 32877691]; MRPL44 (BioGRID) [PMID 32877691]; MRPL45 (BioGRID) [PMID 32877691]; MRPL46 (BioGRID) [PMID 32877691]; MRPL47 (BioGRID) [PMID 32877691]; MRPL48 (BioGRID) [PMID 32877691]; MRPL49 (BioGRID) [PMID 32877691]; MRPL58 (BioGRID) [PMID 32877691]; MRPS10 (BioGRID) [PMID 32877691]; MRPS12 (BioGRID) [PMID 32877691]; MRPS14 (BioGRID) [PMID 32877691]; MRPS16 (BioGRID) [PMID 32877691].
MTNAP1 interacts with MRPS17 (BioGRID) [PMID 32877691]; MRPS18B (BioGRID) [PMID 32877691]; MRPS2 (BioGRID) [PMID 32877691]; MRPS22 (BioGRID) [PMID 32877691]; MRPS23 (BioGRID) [PMID 32877691]; MRPS24 (BioGRID) [PMID 32877691]; MRPS25 (BioGRID) [PMID 32877691]; MRPS26 (BioGRID) [PMID 32877691]; MRPS27 (BioGRID) [PMID 32877691]; MRPS28 (BioGRID) [PMID 32877691]; MRPS30 (BioGRID) [PMID 32877691]; MRPS31 (BioGRID) [PMID 32877691]; MRPS33 (BioGRID) [PMID 32877691]; MRPS34 (BioGRID) [PMID 32877691]; MRPS35 (BioGRID) [PMID 32877691]; MRPS5 (BioGRID) [PMID 32877691]; MRPS6 (BioGRID) [PMID 32877691]; MRPS7 (BioGRID) [PMID 32877691]; MRPS9 (BioGRID) [PMID 32877691]; MRRF (BioGRID) [PMID 32877691]; MTERF3 (BioGRID) [PMID 32877691]; MTFMT (BioGRID) [PMID 32877691]; MTG1 (BioGRID) [PMID 32877691]; MTG2 (BioGRID) [PMID 32877691]; MTIF2 (BioGRID) [PMID 32877691].
MTNAP1 interacts with MTIF3 (BioGRID) [PMID 32877691]; MTRES1 (BioGRID) [PMID 32877691]; MTRF1 (BioGRID) [PMID 32877691]; MTRF1L (BioGRID) [PMID 32877691]; MTRFR (BioGRID) [PMID 32877691]; MYG1 (IntAct) [PMID 32814053]; NDUFA12 (BioGRID) [PMID 32877691]; NDUFA2 (BioGRID) [PMID 32877691]; NDUFA5 (BioGRID) [PMID 32877691]; NDUFA6 (BioGRID) [PMID 32877691]; NDUFA7 (BioGRID) [PMID 32877691]; NDUFA9 (BioGRID) [PMID 32877691]; NDUFAF1 (BioGRID) [PMID 32877691]; NDUFAF2 (BioGRID) [PMID 32877691]; NDUFAF3 (BioGRID) [PMID 32877691]; NDUFAF4 (BioGRID) [PMID 32877691]; NDUFS1 (BioGRID) [PMID 32877691]; NDUFS2 (BioGRID) [PMID 32877691]; NDUFS3 (BioGRID) [PMID 32877691]; NDUFS4 (BioGRID) [PMID 32877691]; NDUFS6 (BioGRID) [PMID 32877691]; NDUFS7 (BioGRID) [PMID 32877691]; NDUFS8 (BioGRID) [PMID 32877691]; NDUFV1 (BioGRID) [PMID 32877691]; NDUFV2 (BioGRID) [PMID 32877691].
MTNAP1 interacts with NDUFV3 (BioGRID) [PMID 32877691]; NGRN (BioGRID) [PMID 32877691]; NIT1 (IntAct/BioGRID) [PMID 28514442]; NME4 (BioGRID) [PMID 32877691]; NNT (BioGRID) [PMID 32877691]; NUBPL (BioGRID) [PMID 32877691]; OAT (BioGRID) [PMID 32877691]; OCIAD1 (BioGRID) [PMID 32877691]; OGDH (BioGRID) [PMID 32877691]; OXA1L (BioGRID) [PMID 32877691]; PAM16 (BioGRID) [PMID 32877691]; PARL (IntAct/BioGRID) [PMID 31617661]; PDHA1 (BioGRID) [PMID 32877691, 34079125]; PDHB (BioGRID) [PMID 32877691]; PDHX (BioGRID) [PMID 32877691]; PDK1 (IntAct/BioGRID) [PMID 29568061]; PDPK1 (IntAct/BioGRID) [PMID 32707033]; PDXDC1 (BioGRID) [PMID 32877691]; PGRMC2 (BioGRID) [PMID 32877691]; PHB1 (BioGRID) [PMID 32877691]; PHB2 (BioGRID) [PMID 32877691]; PIAS4 (IntAct) [PMID 32814053]; PLA2G10 (IntAct/BioGRID) [PMID 28514442]; PLEKHA4 (BioGRID) [PMID 31091453]; PMEL (IntAct/BioGRID) [PMID 28514442, 33961781].
MTNAP1 interacts with PMPCA (BioGRID) [PMID 32877691]; PMPCB (BioGRID) [PMID 32877691]; PNPLA8 (BioGRID) [PMID 32877691]; POLDIP2 (BioGRID) [PMID 32877691]; PRKN (BioGRID) [PMID 35256949]; PSPC1 (BioGRID) [PMID 35271311]; PTAR1 (BioGRID) [PMID 32877691]; PTCD3 (BioGRID) [PMID 32877691]; PTH2R (BioGRID) [PMID 33961781]; PTPMT1 (BioGRID) [PMID 32877691]; PYCR1 (BioGRID) [PMID 32877691]; PYCR2 (BioGRID) [PMID 32877691]; RBM8A (BioGRID) [PMID 32877691]; RHOG (BioGRID) [PMID 31871319]; RHOT2 (BioGRID) [PMID 32877691]; RPUSD3 (BioGRID) [PMID 32877691]; RPUSD4 (BioGRID) [PMID 32877691]; SDC4 (BioGRID) [PMID 33961781]; SHMT2 (BioGRID) [PMID 32877691]; SIRT4 (IntAct) [PMID 25525879]; SLC22A4 (BioGRID) [PMID 33961781]; SLC30A9 (BioGRID) [PMID 32877691]; SLC39A12 (IntAct/BioGRID) [PMID 28514442]; SLIRP (BioGRID) [PMID 32877691]; SPACA1 (IntAct/BioGRID) [PMID 26186194, 28514442, 33961781].
MTNAP1 interacts with SRP9 (BioGRID) [PMID 35271311]; SRSF4 (BioGRID) [PMID 32877691]; SSBP1 (BioGRID) [PMID 32877691]; STOML2 (BioGRID) [PMID 32877691]; SUCLA2 (IntAct/BioGRID) [PMID 28514442, 32877691, 33961781]; SURF1 (BioGRID) [PMID 32877691]; TACO1 (BioGRID) [PMID 32877691]; TBRG4 (BioGRID) [PMID 32877691]; TCTN2 (IntAct/BioGRID) [PMID 28514442]; TEFM (BioGRID) [PMID 32877691]; TFAM (BioGRID) [PMID 32877691]; TIMM44 (BioGRID) [PMID 32877691]; TM2D3 (IntAct/BioGRID) [PMID 26186194, 28514442]; TMEM70 (BioGRID) [PMID 32877691]; TOP1 (BioGRID) [PMID 35271311]; TOR1AIP2 (IntAct/BioGRID) [PMID 28514442, 33961781]; TRAP1 (BioGRID) [PMID 34079125]; TRMT61B (IntAct/BioGRID) [PMID 29568061]; TRUB2 (BioGRID) [PMID 32877691]; TSFM (BioGRID) [PMID 32877691]; TUFM (BioGRID) [PMID 32877691]; U2AF2 (BioGRID) [PMID 32877691]; UQCRFS1 (BioGRID) [PMID 33961781]; USP30 (BioGRID) [PMID 32877691]; VARS2 (BioGRID) [PMID 32877691].
MTNAP1 interacts with VWA8 (BioGRID) [PMID 32877691]; WWOX (BioGRID) [PMID 32877691]; YBEY (IntAct/BioGRID) [PMID 28514442, 33961781]; YKT6 (BioGRID) [PMID 32877691].